Structure: heart (part 3 of 12)
Species: Mus musculus
Database: Alliance of Genome Resources curated wild-type expression
Identifier: EMAPA:16105
Parent terms: is a organ; part of cardiovascular system; part of heart and pericardium
Child terms with annotated genes: cardiogenic plate (55); heart mesentery (34); primitive heart tube (579); sinus venosus (91); bulbus cordis (61); common atrial chamber (143); outflow tract (396); primitive ventricle (321); atrioventricular canal (202); heart atrium (1369); bulboventricular groove (4); endocardial cushion (222); heart ventricle (1559); bulboventricular region (14); bulbar cushion (11); endocardial tissue (62); heart valve (393); aortic sinus (1); endocardial tube (77); endocardial lining (261); cardiac jelly (12); cardiac muscle tissue (631); coronary vascular plexus (6); heart blood vessel (71); heart septum (148); impulse conducting system (40); heart mesenchyme (37); cardiac fibrous skeleton (1); cardiac interstitium (8); heart valve primordium (9); heart endothelium (29); secondary heart field (74); heart apex (21); primary heart field (14); heart trabecula (119); atrioventricular sulcus (10)
Aspect: anatomical structure
Further genes annotated only to more specific terms: 370

Genes expressed here, continued:
- Cldn5: (TS26, RT-PCR) PMID:27694478; (TS28, northern) PMID:9192844; 2 more
- Cldn8: (TS17, RNA in situ) PMID:12466854
- Cldnd1: (TS28, RT-PCR) PMID:21276448
- Clec10a: (TS28, RT-PCR) PMID:12016228
- Clec2d: (TS28, RNA in situ) PMID:11278931; (TS28, northern) PMID:11278931; 5 more
- Clec4d: (TS28, northern) PMID:9660840
- Clec7a: (TS28, RT-PCR) PMID:31202927
- Clic5: (TS28, northern) PMID:17021174; (TS27, RT-PCR) PMID:17021174; 2 more
- Clic6: (TS19, RT-PCR) PMID:19998061; (TS20, RT-PCR) PMID:19998061; 3 more
- Clip1: (TS26, RT-PCR) PMID:19075228; (TS22, RT-PCR) PMID:19075228; 2 more
- Clip3: (TS26, western) PMID:23482493
- Clk4: (TS28, RT-PCR) PMID:9339371
- Cln3: (TS22, RNA in situ) PMID:27453211; (TS24, RNA in situ) PMID:27453211
- Cln5: (TS28, northern) PMID:15207259
- Cln8: (TS28, northern) PMID:15826318; (TS28, RT-PCR) PMID:15826318
- Clns1a: (TS28, northern) PMID:9073507; (TS25, RT-PCR) PMID:16985003; 2 more
- Clock: (TS28, RT-PCR) PMID:35149920
- Clpp: (TS21, western) PMID:38266827; (TS27, western) PMID:38266827; 2 more
- Clpx: (TS28, knock-in reporter) PMID:24194600
- Clstn2: (TS17, RNA in situ) PMID:26238476
- Clu: (TS28, northern) PMID:8354695; (TS22, RNA in situ) PMID:14681479
- Cluh: (TS26, western) PMID:28188211; (TS28, western) PMID:28188211
- Clvs1: (TS15, RNA in situ) PMID:31219639
- Clybl: (TS28, knock-in reporter) PMID:24194600
- Cmas: (TS22, RNA in situ) PMID:14681479
- Cmklr1: (TS22, immunohistochemistry) PMID:19996735
- Cmklr2: (TS27, RT-PCR) PMID:24589776; (TS28, RT-PCR) PMID:24589776
- Cmpk1: (TS22, RNA in situ) PMID:14681479
- Cmtr1: (TS28, RT-PCR) PMID:40902840
- Cmtr2: (TS28, knock-in reporter) PMID:24194600
- Cmya5: (TS28, northern) PMID:16407236; (TS28, RT-PCR) PMID:16407236
- Cnbp: (TS28, RT-PCR); (TS27, northern) PMID:17335846; 2 more
- Cnga2: (TS23, RNA in situ) PMID:21267068
- Cnih1: (TS22, RNA in situ) PMID:14681479
- Cnn1: (TS15, RNA in situ) PMID:8636144; (TS15, RNA in situ) PMID:8550594; 8 more
- Cnn2: (TS13, RNA in situ) PMID:18973680
- Cnnm2: (TS26, western) PMID:28033128
- Cnot1: (TS22, RNA in situ) PMID:14681479; (TS28, western) PMID:21741365
- Cnot10: (TS28, western) PMID:21741365
- Cnot2: (TS28, western) PMID:21741365
- Cnot3: (TS28, western) PMID:21741365
- Cnot6: (TS22, RNA in situ) PMID:14681479; (TS28, western) PMID:21741365
- Cnot6l: (TS28, western) PMID:21741365
- Cnot7: (TS28, western) PMID:21741365
- Cnot8: (TS28, western) PMID:21741365
- Cnot9: (TS17, RNA in situ) PMID:20059953; (TS17, RNA in situ) PMID:24146773; 1 more
- Cnppd1: (TS28, knock-in reporter) PMID:24194600
- Cnr2 (cannabinoid receptor 2): (TS28, RT-PCR)
- Col11a1: (TS17, northern) PMID:12883905; (TS21, northern) PMID:12883905; 12 more
- Col11a2: (TS28, RT-PCR) PMID:7836472; (TS28, RT-PCR) PMID:15112104
- Col13a1: (TS20, RNA in situ) PMID:18481090
- Col15a1: (TS28, RT-PCR) PMID:9339358; (TS28, northern) PMID:9339358
- Col18a1: (TS28, RT-PCR) PMID:12466854; (TS22, RNA in situ) PMID:12466854; 4 more
- Col19a1: (TS26, RT-PCR) PMID:9202028
- Col1a1: (TS17, immunohistochemistry) PMID:9880238; (TS19, RT-PCR) PMID:8806434; 8 more
- Col1a2: (TS22, immunohistochemistry) PMID:9880238; (TS17, immunohistochemistry) PMID:9880238; 3 more
- Col23a1 (collagen, type XXIII, alpha 1): (TS22, RNA in situ) PMID:16728390
- Col27a1: (TS28, RT-PCR) PMID:12714037
- Col2a1: (TS20, RNA in situ) PMID:41155247; (TS20, RNA in situ) PMID:9119111; 21 more
- Col3a1: (TS28, RT-PCR) PMID:21352494; (TS28, RT-PCR) PMID:36539111
- Col4a1: (TS28, RT-PCR); (TS22, RNA in situ) PMID:14681479; 3 more
- Col4a3: (TS28, knock-in reporter) PMID:24194600
- Col4a5: (TS28, knock-in reporter) PMID:24194600
- Col4a6 (collagen, type IV, alpha 6): (TS24, RT-PCR) PMID:20833366
- Col5a1: (TS26, immunohistochemistry) PMID:17029294; (TS25, northern) PMID:15579311; 4 more
- Col5a3: (TS26, RT-PCR) PMID:15908193
- Col6a1 (collagen, type VI, alpha 1): (TS25, northern) PMID:17334655; (TS27, immunohistochemistry) PMID:8853993; 15 more
- Col6a2 (collagen, type VI, alpha 2): (TS27, RNA in situ) PMID:9520112; (TS17, RNA in situ) PMID:12466854; 7 more
- Col6a3: (TS20, immunohistochemistry) PMID:8806434; (TS27, RNA in situ) PMID:9520112; 4 more
- Col6a4: (TS28, RT-PCR) PMID:21057832
- Col6a5: (TS27, RT-PCR) PMID:18276594; (TS28, RT-PCR) PMID:18276594
- Col6a6: (TS28, RT-PCR) PMID:18276594; (TS27, RT-PCR) PMID:18276594
- Col8a1: (TS20, western) PMID:1847345; (TS24, western) PMID:1847345; 4 more
- Col8a2: (TS19, immunohistochemistry) PMID:1847345; (TS20, western) PMID:1847345; 4 more
- Col9a1: (TS20, northern) PMID:12883905; (TS22, northern) PMID:12883905; 3 more
- Commd6: (TS28, northern) PMID:11829485
- Commd7: (TS28, northern) PMID:12801642
- Commd9: (TS28, knock-in reporter) PMID:24194600
- Comp: (TS28, RT-PCR) PMID:11052496
- Comt: (TS28, RT-PCR) PMID:14614146; (TS16, RT-PCR) PMID:15778864; 3 more
- Copg1: (TS22, RNA in situ) PMID:14681479
- Cops2: (TS28, western) PMID:15183309; (TS22, RNA in situ) PMID:14681479; 1 more
- Cops3: (TS28, northern) PMID:12972600
- Cops5: (TS28, western) PMID:15183309
- Coq10a: (TS20, RT-PCR) PMID:33913477; (TS22, RT-PCR) PMID:33913477
- Coq10b: (TS20, RT-PCR) PMID:33913477; (TS22, RT-PCR) PMID:33913477
- Coq2: (TS28, knock-in reporter) PMID:24194600; (TS22, RT-PCR) PMID:33913477; 1 more
- Coq3 (coenzyme Q3 methyltransferase): (TS22, RT-PCR) PMID:33913477; (TS20, RT-PCR) PMID:33913477; 2 more
- Coq4 (coenzyme Q4): (TS20, RT-PCR) PMID:33913477; (TS21, western) PMID:33913477; 2 more
- Coq5: (TS20, RT-PCR) PMID:33913477; (TS22, RT-PCR) PMID:33913477
- Coq6: (TS22, RT-PCR) PMID:33913477; (TS20, RT-PCR) PMID:33913477
- Coq7: (TS28, northern) PMID:11585841; (TS20, RT-PCR) PMID:33913477; 1 more
- Coq8a: (TS22, RT-PCR) PMID:33913477; (TS20, RT-PCR) PMID:33913477
- Coq8b: (TS20, RT-PCR) PMID:33913477; (TS22, RT-PCR) PMID:33913477
- Coq9 (coenzyme Q9): (TS22, RT-PCR) PMID:33913477; (TS20, RT-PCR) PMID:33913477
- Corin (corin, serine peptidase): (TS15, RNA in situ) PMID:10329693; (TS28, northern) PMID:10329693; 1 more
- Coro1a: (TS21, RT-PCR) PMID:17198697; (TS24, RT-PCR) PMID:17198697
- Coro1b: (TS19, immunohistochemistry) PMID:23562652; (TS28, northern) PMID:9778037; 2 more
- Coro1c: (TS28, northern) PMID:9778037
- Coro6: (TS28, RT-PCR) PMID:25313962; (TS24, RT-PCR) PMID:25313962; 2 more
- Coro7: (TS28, northern) PMID:15327992; (TS28, western) PMID:15327992
- Cox17: (TS28, northern) PMID:12370308
- Cox4i1: (TS24, western) PMID:38266827; (TS24, western) PMID:33913477; 19 more
- Cox4i2: (TS22, RNA in situ) PMID:14681479
- Cox5a: (TS22, RNA in situ) PMID:14681479
- Cox5b: (TS22, RNA in situ) PMID:14681479
- Cox5b-ps: (TS22, RNA in situ) PMID:14681479
- Cox6a1: (TS26, RT-PCR) PMID:39682078; (TS22, RNA in situ) PMID:14681479
- Cox6a2: (TS25, RT-PCR) PMID:32212902; (TS28, RNase protection) PMID:7592858; 12 more
- Cox6b1: (TS22, RNA in situ) PMID:14681479
- Cox6c (cytochrome c oxidase subunit 6C): (TS22, RNA in situ) PMID:14681479
- Cox7a1: (TS21, RT-PCR) PMID:17198697; (TS24, RT-PCR) PMID:17198697; 1 more
- Cox7a2: (TS22, RNA in situ) PMID:14681479; (TS28, northern) PMID:9615220; 1 more
- Cox7b: (TS22, RNA in situ) PMID:14681479
- Cox7b2: (TS28, RT-PCR) PMID:34326397
- Cox7c: (TS28, knock-in reporter) PMID:24194600; (TS22, RNA in situ) PMID:14681479; 1 more
- Cox8b: (TS24, RT-PCR) PMID:17198697; (TS21, RT-PCR) PMID:17198697
- Cox8c: (TS28, RT-PCR) PMID:34326397
- Coxfa4: (TS23, RNA in situ) PMID:21267068; (TS22, RNA in situ) PMID:14681479
- Coxfa4l2 (cytochrome c oxidase associated subunit FA4L2): (TS22, RNA in situ) PMID:14681479; (TS28, RT-PCR) PMID:31202927
- Cp: (TS28, knock-in reporter) PMID:24194600; (TS28, RT-PCR)
- Cpd: (TS22, RNA in situ) PMID:14681479
- Cpe: (TS28, northern) PMID:30063439; (TS19, RNA in situ) PMID:27709799; 2 more
- Cpeb4: (TS28, western) PMID:27381259; (TS22, knock-in reporter) PMID:27381259; 1 more
- Cpgi5563: (TS28, RT-PCR) PMID:31354981
- Cphx1: (TS27, RT-PCR) PMID:17567914
- Cpm (carboxypeptidase M): (TS28, RT-PCR) PMID:19200403
- Cpne5: (TS28, western) PMID:18614158
- Cpt1a: (TS26, RT-PCR) PMID:39195232; (TS28, RT-PCR) PMID:39195232
- Cpt1b: (TS27, northern) PMID:11018072; (TS28, RT-PCR) PMID:29988383; 12 more
- Cpt1c: (TS22, RNA in situ) PMID:14681479
- Cpt2 (carnitine palmitoyltransferase 2): (TS27, RT-PCR) PMID:27694478; (TS26, western) PMID:28188211; 3 more
- Cpxm1: (TS28, northern) PMID:10073577; (TS22, RNA in situ) PMID:14681479
- Cpz: (TS22, RNA in situ) PMID:14681479
- Cr1l: (TS28, knock-in reporter) PMID:24194600; (TS28, RT-PCR)
- Crabp1: (TS16, western) PMID:21409183; (TS22, immunohistochemistry) PMID:21409183; 10 more
- Crabp2: (TS16, western) PMID:21409183; (TS14, western) PMID:21409183; 7 more
- Cracd: (TS19, RT-PCR) PMID:31234534; (TS28, RT-PCR) PMID:31234534; 4 more
- Cradd: (TS28, northern) PMID:9806843; (TS15, knock-in reporter) PMID:15865046; 4 more
- Crat: (TS22, RNA in situ) PMID:14681479
- Crb1: (TS22, RNA in situ) PMID:14681479; (TS28, RT-PCR) PMID:14684155
- Creb1: (TS26, western) PMID:12015964
- Creb3: (TS17, RNA in situ) PMID:20059953; (TS17, RNA in situ) PMID:24146773; 2 more
- Creb3l1: (TS17, RNA in situ) PMID:20059953; (TS15, RNA in situ) PMID:20059953
- Crebbp: (TS27, RT-PCR) PMID:19272189; (TS15, RNA in situ) PMID:10610021; 17 more
- Creld1: (TS16, immunohistochemistry) PMID:25328912
- Creld2: (TS28, knock-in reporter) PMID:24194600
- Crhr2: (TS28, RT-PCR) PMID:15514029
- Crim1: (TS23, RT-PCR) PMID:17106887; (TS17, knock-in reporter) PMID:17106887; 1 more
- Crip1: (TS28, RT-PCR)
- Crip2: (TS28, western) PMID:21601656; (TS12, RNA in situ) PMID:12128222
- Cript: (TS28, knock-in reporter) PMID:24194600
- Cripto: (TS28, northern) PMID:7881126; (TS28, RNase protection) PMID:7916676; 3 more
- Crispld2: (TS28, knock-in reporter) PMID:24194600
- Crk: (TS28, RT-PCR) PMID:12894221; (TS17, RNA in situ) PMID:32041892; 4 more
- Crkl: (TS17, RT-PCR) PMID:25658046; (TS28, western) PMID:7478571; 4 more
- Crls1: (TS21, RT-PCR) PMID:33913477
- Crot (carnitine O-octanoyltransferase): (TS28, RT-PCR) PMID:28335007
- Crtap: (TS22, northern) PMID:10429950
- Crtc2 (CREB regulated transcription coactivator 2): (TS22, RNA in situ) PMID:14681479
- Crx: (TS28, RT-PCR) PMID:15703187
- Cry2: (TS22, RT-PCR) PMID:20168089
- Cryab: (TS28, RT-PCR) PMID:11304494; (TS13, RNA in situ) PMID:8989522; 5 more
- Crybg1: (TS23, RNA in situ) PMID:9716656; (TS27, RNA in situ) PMID:9716656; 3 more
- Cryzl1: (TS28, RT-PCR) PMID:12466854; (TS17, RNA in situ) PMID:12466854; 1 more
- Cs (citrate synthase): (TS25, RT-PCR) PMID:27215380; (TS28, RT-PCR) PMID:27166947; 2 more
- Csde1: (TS28, northern) PMID:7632727; (TS27, northern) PMID:7632727
- Cse1l: (TS28, northern) PMID:11564884
- Csf1: (TS27, northern) PMID:8691066; (TS28, RT-PCR) PMID:20504948; 2 more
- Csf1r: (TS20, RT-PCR) PMID:10529424; (TS16, RNA in situ) PMID:10381505; 5 more
- Csf2: (TS25, RT-PCR) PMID:25263125
- Csl: (TS22, RNA in situ) PMID:14681479; (TS22, RNA in situ) PMID:17626619
- Csnk1a1: (TS23, RNA in situ) PMID:21267068
- Csnk1d: (TS23, RNA in situ) PMID:21267068
- Csnk1g3: (TS24, RT-PCR) PMID:20833366
- Csnk2a1: (TS17, RNA in situ) PMID:8184654; (TS17, immunohistochemistry) PMID:8184654; 1 more
- Csnk2a2: (TS21, RNA in situ) PMID:17954558
- Csnk2b: (TS17, immunohistochemistry) PMID:8184654; (TS23, RNA in situ) PMID:21267068; 2 more
- Cspg4: (TS28, immunohistochemistry) PMID:31289197
- Cspp1: (TS28, RT-PCR) PMID:17431699; (TS21, RT-PCR) PMID:17431699
- Csrnp1: (TS28, northern) PMID:17726538
- Csrnp2 (cysteine-serine-rich nuclear protein 2): (TS28, northern) PMID:17726538
- Csrnp3: (TS27, RT-PCR) PMID:18291095; (TS28, RT-PCR) PMID:17433858
- Csrp1: (TS22, RNA in situ) PMID:14681479
- Csrp2: (TS28, northern) PMID:11748300
- Csrp3: (TS28, immunohistochemistry) PMID:9039266; (TS28, western) PMID:9039266; 2 more
- Cst3: (TS16, RNA in situ) PMID:14516662; (TS28, knock-in reporter) PMID:24194600; 1 more
- Cst9: (TS28, RT-PCR) PMID:14648882; (TS22, RT-PCR) PMID:14648882
- Cstb: (TS28, RT-PCR) PMID:12466854; (TS17, RNA in situ) PMID:12466854; 1 more
- Cstf3: (TS28, northern) PMID:10568747
- Ctbp1: (TS28, northern) PMID:10567582
- Ctbp2: (TS27, RT-PCR) PMID:26979619; (TS24, RT-PCR) PMID:26979619; 3 more
- Ctcf: (TS28, RT-PCR); (TS26, immunohistochemistry) PMID:38951485; 2 more
- Ctdp1: (TS28, western) PMID:33408128
- Ctdsp1: (TS28, knock-in reporter) PMID:24194600
- Ctdspl2: (TS28, knock-in reporter) PMID:24194600
- Ctf1: (TS19, immunohistochemistry) PMID:8625793; (TS27, RNase protection) PMID:8625793; 7 more
- Cth: (TS28, northern) PMID:15038791; (TS22, RNA in situ) PMID:14681479; 1 more
- Ctnna1 (catenin alpha 1): (TS22, RNA in situ) PMID:14681479; (TS28, western) PMID:8821035
- Ctnna2: (TS22, RNA in situ) PMID:14681479
- Ctnnb1: (TS24, western) PMID:24425002; (TS26, western) PMID:26582204; 16 more
- Ctnnbip1: (TS28, knock-in reporter) PMID:24194600; (TS23, RNA in situ) PMID:21267068
- Ctnnd1: (TS23, RNA in situ) PMID:21267068
- Ctps1: (TS22, RNA in situ) PMID:14681479
- Cts7: (TS28, northern) PMID:10885754
- Cts8: (TS28, northern) PMID:10885754
- Ctsa: (TS22, RNA in situ) PMID:14681479
- Ctsb: (TS28, RNase protection) PMID:10600178
- Ctsc: (TS28, RT-PCR)
- Ctsh: (TS28, knock-in reporter) PMID:24194600; (TS22, western) PMID:17500053
- Ctsk: (TS28, northern) PMID:8814310; (TS28, RT-PCR) PMID:12652657
- Ctsl: (TS28, RNase protection) PMID:10600178
- Ctxnd1: (TS28, RT-PCR) PMID:29716997
- Cul1: (TS28, western) PMID:10531039
- Cul3: (TS28, western) PMID:10500095
- Cul4a: (TS28, knock-in reporter) PMID:24194600
- Cul7 (cullin 7): (TS26, RT-PCR) PMID:36877136; (TS20, RT-PCR) PMID:36877136; 2 more
- Cux1: (TS22, RNA in situ) PMID:14681479; (TS28, western) PMID:1363085; 3 more
- Cxadr (coxsackie virus and adenovirus receptor): (TS27, western) PMID:10814828; (TS28, RT-PCR) PMID:21269662; 5 more
- Cxcl1 (C-X-C motif chemokine ligand 1): (TS27, RT-PCR) PMID:27694478; (TS26, RT-PCR) PMID:27694478
- Cxcl12: (TS23, RT-PCR) PMID:19462459; (TS25, RT-PCR) PMID:19462459; 10 more
- Cxcl14: (TS28, RT-PCR) PMID:38338930
- Cxcr2: (TS20, immunohistochemistry) PMID:11444905
- Cxcr3 (C-X-C motif chemokine receptor 3): (TS28, RT-PCR)
- Cxcr4: (TS28, northern) PMID:16940167
- Cxxc4: (TS20, RT-PCR) PMID:16870172
- Cyb561: (TS28, northern) PMID:9778036
- Cyb5d1: (TS28, knock-in reporter) PMID:24194600
- Cyb5d2: (TS28, knock-in reporter) PMID:24194600; (TS28, RT-PCR) PMID:19968755
- Cyb5r3: (TS28, knock-in reporter) PMID:24194600
- Cybb: (TS28, RT-PCR)
- Cyc1: (TS22, RNA in situ) PMID:14681479
- Cycs: (TS28, western) PMID:25332179; (TS28, RT-PCR) PMID:27166947
- Cyp17a1: (TS26, immunohistochemistry) PMID:7588260; (TS24, immunohistochemistry) PMID:7588260
- Cyp1b1: (TS28, RT-PCR) PMID:15752708; (TS28, RT-PCR) PMID:12745259
- Cyp20a1: (TS28, RT-PCR) PMID:12745259
- Cyp26a1: (TS12, RNA in situ) PMID:11520679; (TS22, RNA in situ) PMID:14681479
- Cyp26b1: (TS22, RNA in situ) PMID:14681479
- Cyp2b10: (TS27, RT-PCR) PMID:22154759; (TS28, RT-PCR) PMID:22154759
- Cyp2c29 (cytochrome P450, family 2, subfamily c, polypeptide 29): (TS28, RT-PCR) PMID:12745259
- Cyp2d22: (TS28, RT-PCR) PMID:12745259
- Cyp2e1: (TS28, RT-PCR) PMID:15752708; (TS28, western) PMID:21352494
- Cyp2f2: (TS24, RT-PCR) PMID:17198697; (TS28, RT-PCR) PMID:12745259; 1 more
- Cyp2s1: (TS28, RT-PCR) PMID:15752708; (TS28, RT-PCR) PMID:12745259
- Cyp2u1: (TS28, RT-PCR) PMID:15752708; (TS28, knock-in reporter) PMID:24194600
- Cyp39a1: (TS22, RNA in situ) PMID:14681479; (TS28, RT-PCR) PMID:12745259
- Cyp3a11: (TS28, RT-PCR) PMID:12745259; (TS22, RNA in situ) PMID:14681479
- Cyp3a13: (TS28, RT-PCR) PMID:12745259
- Cyp46a1: (TS28, RT-PCR) PMID:12745259
- Cyp4a14: (TS28, RT-PCR) PMID:22154759; (TS22, RT-PCR) PMID:22154759; 2 more
- Cyp4f13 (cytochrome P450, family 4, subfamily f, polypeptide 13): (TS22, RNA in situ) PMID:14681479; (TS28, RT-PCR) PMID:12745259
- Cyp4f16: (TS28, knock-in reporter) PMID:24194600
- Cyp4x1: (TS28, RT-PCR) PMID:15752708
- Cyp51: (TS28, RT-PCR) PMID:12745259
- Cyp7b1: (TS28, RT-PCR)
- Cys1: (TS28, northern) PMID:11854326
- Cytl1: (TS28, RT-PCR) PMID:17644814; (TS28, RT-PCR) PMID:32736681
- Cyyr1: (TS28, RT-PCR) PMID:12466854
- D030009A17Rik: (TS22, RT-PCR) PMID:24375461; (TS26, RT-PCR) PMID:24375461; 1 more
- D030025E07Rik: (TS28, RT-PCR) PMID:34861058
- D11Pas14: (TS28, RT-PCR) PMID:12383505
- D11Pas17: (TS28, RT-PCR) PMID:12383505
- D11Pas21: (TS28, RT-PCR) PMID:12383505
- D11Pas22: (TS28, RT-PCR) PMID:12383505
- D11Pas23: (TS28, RT-PCR) PMID:12383505
- D11Pas27: (TS28, RT-PCR) PMID:12383505
- D11Pas29: (TS28, RT-PCR) PMID:12383505
- D11Pas30: (TS28, RT-PCR) PMID:12383505
- D11Pas33: (TS28, RT-PCR) PMID:12383505
- D11Pas42: (TS28, RT-PCR) PMID:12383505
- D11Pas48: (TS28, RT-PCR) PMID:12383505
- D11Pas49: (TS28, RT-PCR) PMID:12383505
- D11Pas56: (TS28, RT-PCR) PMID:12383505
- D11Pas57: (TS28, RT-PCR) PMID:12383505
- D11Pas59: (TS28, RT-PCR) PMID:12383505
- D11Pas61: (TS28, RT-PCR) PMID:12383505
- D11Pas70: (TS28, RT-PCR) PMID:12383505
- D11Pas73: (TS28, RT-PCR) PMID:12383505
- D11Pas74: (TS28, RT-PCR) PMID:12383505
- D11Pas75: (TS28, RT-PCR) PMID:12383505
- D11Pas76: (TS28, RT-PCR) PMID:12383505
- D11Pas77: (TS28, RT-PCR) PMID:12383505
- D11Pas78: (TS28, RT-PCR) PMID:12383505
- D13Sut1e: (TS15, RT-PCR) PMID:9758703
- D16Ertd472e: (TS28, RT-PCR) PMID:12466854; (TS17, RNA in situ) PMID:12466854; 1 more
- D430042D18Rik: (TS19, RT-PCR) PMID:24375461; (TS26, RT-PCR) PMID:24375461; 1 more
- D630008O14Rik: (TS28, RT-PCR) PMID:29716997
- D630023F18Rik: (TS28, RT-PCR) PMID:17540781
- D630024D03Rik (RIKEN cDNA D630024D03 gene): (TS28, RT-PCR) PMID:29716997
- D630029K05Rik: (TS28, RT-PCR) PMID:29716997
- Daam1: (TS28, RT-PCR) PMID:26272686; (TS28, RT-PCR) PMID:21041481; 5 more
- Daam2: (TS28, RT-PCR) PMID:26272686; (TS28, knock-in reporter) PMID:24194600
- Dab1: (TS28, northern) PMID:9009273
- Dab2 (disabled 2, mitogen-responsive phosphoprotein): (TS28, northern) PMID:10340473
- Dach1: (TS28, immunohistochemistry) PMID:28779009; (TS22, immunohistochemistry) PMID:28779009; 3 more
- Dact1: (TS28, knock-in reporter) PMID:24681206; (TS28, northern) PMID:16881060; 2 more
- Dact2: (TS28, northern) PMID:16881060
- Dact3: (TS28, northern) PMID:16881060
- Dad1: (TS28, RT-PCR)
- Dag1: (TS28, northern) PMID:9175728; (TS28, RT-PCR); 5 more
- Dancr: (TS28, RT-PCR) PMID:24939938; (TS20, RT-PCR) PMID:24939938
- Dap3 (death associated protein 3): (TS28, northern) PMID:11017876; (TS25, RNA in situ) PMID:11017876
- Dapk1 (death associated protein kinase 1): (TS20, RNase protection) PMID:11485996; (TS28, northern) PMID:11485996; 3 more
- Dapk3: (TS13, knock-in reporter) PMID:25304685; (TS17, knock-in reporter) PMID:25304685
- Dars1: (TS22, RNA in situ) PMID:14681479
- Daxx (Fas death domain-associated protein): (TS28, RT-PCR) PMID:15112104
- Dazap1: (TS28, northern) PMID:11604102; (TS22, RNA in situ) PMID:14681479
- Dazap2: (TS28, northern) PMID:14530442
- Dazl: (TS22, RT-PCR) PMID:14648882; (TS28, RT-PCR) PMID:14648882
- Dbi: (TS26, RT-PCR) PMID:39682078
- Dbn1: (TS20, knock-in reporter) PMID:24194600
- Dbnl: (TS28, western) PMID:10637315; (TS28, northern) PMID:10637315
- Dbr1: (TS28, knock-in reporter) PMID:24194600
- Dbt: (TS22, RNA in situ) PMID:14681479
- Dcaf10: (TS28, knock-in reporter) PMID:24194600
- Dcc: (TS28, RT-PCR) PMID:8570174; (TS20, RT-PCR) PMID:25190801; 1 more
- Dchs1: (TS27, knock-in reporter) PMID:40497950; (TS26, knock-in reporter) PMID:40497950; 1 more
- Dclk2 (doublecortin-like kinase 2): (TS28, northern) PMID:18075264; (TS22, RNA in situ) PMID:14681479
- Dcn: (TS22, RNA in situ) PMID:14681479; (TS19, RT-PCR) PMID:19998061; 7 more
- Dcp1a: (TS28, western) PMID:33813271
- Dcp2: (TS24, western) PMID:21070968; (TS27, western) PMID:21070968; 2 more
- Dcps: (TS28, knock-in reporter) PMID:24194600
- Dct: (TS22, RNA in situ) PMID:14681479
- Dctn2 (dynactin 2): (TS20, knock-in reporter) PMID:24194600; (TS28, knock-in reporter) PMID:24194600
- Dcun1d1: (TS28, northern) PMID:10777668
- Ddah1: (TS13, RNA in situ) PMID:19757398
- Ddah2: (TS22, RNA in situ) PMID:14681479
- Ddc: (TS28, RT-PCR) PMID:17967881; (TS28, northern) PMID:17967881; 11 more
- Ddit3: (TS28, RT-PCR) PMID:25332179; (TS28, RT-PCR) PMID:36539111; 3 more
- Ddo: (TS22, RNA in situ) PMID:14681479
- Ddost: (TS22, RNA in situ) PMID:14681479
- Ddrgk1: (TS28, knock-in reporter) PMID:24194600
- Ddx1: (TS28, knock-in reporter) PMID:24194600
- Ddx20 (DEAD box helicase 20): (TS28, northern) PMID:10767334
- Ddx24: (TS19, immunohistochemistry) PMID:37470182
- Ddx39a: (TS28, knock-in reporter) PMID:24194600
- Ddx3x (DEAD box helicase 3, X-linked): (TS28, northern) PMID:8649829; (TS28, northern) PMID:12023983; 3 more
- Ddx3y: (TS28, RT-PCR) PMID:12023983; (TS28, RT-PCR) PMID:16728723; 1 more
- Ddx5: (TS22, RNA in situ) PMID:14681479
- Ddx52: (TS17, RNA in situ) PMID:16870172; (TS19, RNA in situ) PMID:16870172; 1 more
- Ddx54: (TS17, RNA in situ) PMID:20059953; (TS15, RNA in situ) PMID:20059953
- Decr1: (TS27, RT-PCR) PMID:27694478; (TS26, RT-PCR) PMID:27694478
- Def6: (TS28, northern) PMID:10460589
- Def8: (TS28, northern) PMID:10460589
- Degs1: (TS22, RNA in situ) PMID:14681479
- Dele1: (TS28, RT-PCR) PMID:36539111; (TS19, RT-PCR) PMID:36539111
- Dennd2b: (TS19, RNA in situ) PMID:19843505
- Derl3: (TS28, northern) PMID:11422294
- Des: (TS24, RT-PCR) PMID:10381888; (TS14, RT-PCR) PMID:10381888; 19 more
- Desi2: (TS28, western) PMID:23567336
- Dffa: (TS28, northern) PMID:10601318
- Dgat1: (TS28, RT-PCR) PMID:36927960
- Dgat2 (diacylglycerol O-acyltransferase 2): (TS28, western) PMID:36927960; (TS28, RT-PCR) PMID:36927960
- Dgcr2: (TS28, RT-PCR); (TS28, RT-PCR) PMID:14614146; 1 more
- Dgcr6: (TS28, RT-PCR) PMID:14614146; (TS28, northern) PMID:9605865
- Dgcr8: (TS28, northern) PMID:12705904; (TS28, RT-PCR) PMID:14614146; 1 more
- Dgkd: (TS28, RT-PCR) PMID:17021016; (TS28, RT-PCR) PMID:15939374
- Dgkg: (TS22, RNA in situ) PMID:14681479
- Dgkq: (TS20, immunohistochemistry) PMID:24079595; (TS19, immunohistochemistry) PMID:24079595
- Dglucy: (TS28, RT-PCR) PMID:28266638; (TS26, RNA in situ) PMID:28266638; 4 more
- Dhfr (dihydrofolate reductase): (TS21, RNase protection) PMID:1989904; (TS22, RNA in situ) PMID:14681479
- Dhh: (TS28, RT-PCR)
- Dhrs3: (TS22, RNA in situ) PMID:14681479
- Dhx15 (DEAH-box helicase 15): (TS28, RT-PCR) PMID:34654883
- Dhx16: (TS28, knock-in reporter) PMID:24194600
- Dhx29: (TS28, knock-in reporter) PMID:24194600
- Dhx30 (DExH-box helicase 30): (TS28, knock-in reporter) PMID:24194600
- Dhx36: (TS26, western) PMID:26489465; (TS27, western) PMID:26489465; 4 more
- Dhx40: (TS28, knock-in reporter) PMID:24194600
- Diaph1: (TS28, RT-PCR) PMID:26272686
- Diaph3: (TS28, RT-PCR) PMID:26272686
- Dicer1: (TS28, RT-PCR) PMID:19681134; (TS28, RT-PCR) PMID:11889553; 3 more
- Dido1: (TS28, northern) PMID:10393935
- Dio3: (TS26, RT-PCR) PMID:17959172; (TS22, RT-PCR) PMID:20168089; 1 more
- Dip2a: (TS22, RNA in situ) PMID:14681479; (TS28, RT-PCR) PMID:26605542; 2 more
- Dip2b: (TS28, western) PMID:32153366
- Diras2: (TS16, RNA in situ) PMID:17286962; (TS14, RT-PCR) PMID:17286962
- Disc1: (TS28, western) PMID:27287808; (TS22, immunohistochemistry) PMID:15381924
- Dixdc1: (TS28, northern) PMID:15857680; (TS28, RT-PCR) PMID:15857680
- Dkc1: (TS28, northern) PMID:10903840
- Dkk1: (TS15, RNA in situ) PMID:10495270; (TS20, RNA in situ) PMID:10495270; 5 more
- Dkk2: (TS23, RNA in situ) PMID:21267068; (TS15, RNA in situ) PMID:10495270; 5 more
- Dkk3: (TS20, RT-PCR) PMID:28164238; (TS28, RT-PCR) PMID:10495270; 7 more
- Dkk4: (TS23, RNA in situ) PMID:21267068; (TS22, RNA in situ) PMID:14681479
- Dlat: (TS25, RT-PCR) PMID:27215380; (TS22, RNA in situ) PMID:14681479
- Dlc1: (TS28, northern) PMID:15710412; (TS28, northern) PMID:20199662; 2 more
- Dld: (TS25, RT-PCR) PMID:27215380; (TS22, RNA in situ) PMID:17626619; 1 more
- Dlg1: (TS26, western) PMID:23349879; (TS28, northern) PMID:18618587
- Dlk1: (TS28, RT-PCR) PMID:19194500; (TS22, RNA in situ) PMID:14681479; 3 more
- Dll1: (TS22, RNA in situ) PMID:14681479; (TS28, RT-PCR) PMID:7671806
- Dll4: (TS21, western) PMID:23314057; (TS15, RNA in situ) PMID:11798067; 7 more
- Dlst: (TS22, RNA in situ) PMID:14681479; (TS22, RNA in situ) PMID:17626619; 1 more
- Dlx1: (TS22, RNA in situ) PMID:14681479
- Dlx2: (TS22, RNA in situ) PMID:14681479
- Dlx3: (TS22, RNA in situ) PMID:14681479
- Dlx5: (TS22, RNA in situ) PMID:14681479; (TS28, RT-PCR) PMID:15362572
- Dmac2l: (TS28, knock-in reporter) PMID:24194600
- Dmap1: (TS28, knock-in reporter) PMID:24194600
- Dmd (dystrophin, muscular dystrophy): (TS23, RNA in situ) PMID:7987307; (TS28, northern) PMID:8954775; 1 more
- Dmpk (dystrophia myotonica-protein kinase): (TS26, RT-PCR) PMID:21379568; (TS20, RT-PCR) PMID:9158137; 3 more
- Dmrt2: (TS22, RT-PCR) PMID:12609607; (TS27, RT-PCR) PMID:33707608
- Dmrt3 (doublesex and mab-3 related transcription factor 3): (TS22, RT-PCR) PMID:12609607
- Dmrta1: (TS22, RT-PCR) PMID:12609607
- Dmrta2 (doublesex and mab-3 related transcription factor like family A2): (TS22, RT-PCR) PMID:12609607
- Dmrtc1a: (TS21, RT-PCR) PMID:16488114
- Dmrtc2: (TS19, RNA in situ) PMID:20059953; (TS19, RNA in situ) PMID:24146773; 4 more
- Dmtf1l: (TS15, RNA in situ) PMID:24146773; (TS15, RNA in situ) PMID:20059953; 2 more
- Dmwd: (TS28, northern) PMID:7633444
- Dmxl1: (TS17, RNA in situ) PMID:41330162
- Dna2: (TS27, RT-PCR) PMID:27694478; (TS26, RT-PCR) PMID:27694478
- Dnaaf1: (TS28, RT-PCR) PMID:31107948
- Dnaaf2: (TS28, RT-PCR) PMID:31107948
- Dnaaf4 (dynein axonemal assembly factor 4): (TS28, knock-in reporter) PMID:24194600; (TS28, RT-PCR) PMID:31107948
- Dnaaf5: (TS28, RT-PCR) PMID:31107948
- Dnaja1: (TS28, knock-in reporter) PMID:24194600
- Dnaja4 (DnaJ heat shock protein family (Hsp40) member A4): (TS28, knock-in reporter) PMID:24194600
- Dnajb12: (TS28, knock-in reporter) PMID:24194600
- Dnajb5: (TS23, RNA in situ) PMID:21267068
- Dnajb6: (TS28, northern) PMID:10021343
- Dnajb9: (TS16, RT-PCR) PMID:15778864; (TS22, RNA in situ) PMID:14681479
- Dnajc14: (TS28, knock-in reporter) PMID:24194600
- Dnajc15 (DnaJ heat shock protein family (Hsp40) member C15): (TS28, knock-in reporter) PMID:24194600
- Dnajc16: (TS28, knock-in reporter) PMID:24194600
- Dnajc18: (TS28, knock-in reporter) PMID:24194600
- Dnajc2: (TS28, RT-PCR)
- Dnajc24: (TS28, northern) PMID:11595173
- Dnajc28 (DnaJ heat shock protein family (Hsp40) member C28): (TS28, knock-in reporter) PMID:24194600
- Dnajc3: (TS28, RT-PCR)
- Dnajc30: (TS28, knock-in reporter) PMID:24194600
- Dnajc7: (TS28, knock-in reporter) PMID:24194600
- Dnajc9: (TS28, knock-in reporter) PMID:24194600
- Dnd1: (TS28, northern) PMID:15902260
- Dnm1l: (TS23, RT-PCR) PMID:42090289; (TS28, western) PMID:26472072
- Dnm2: (TS28, knock-in reporter) PMID:24194600
- Dnm3: (TS25, RT-PCR) PMID:15885504; (TS28, western) PMID:18985749; 1 more
- Dnm3os: (TS25, RT-PCR) PMID:15885504; (TS28, RT-PCR) PMID:29716997; 2 more
- Dnmt1: (TS28, RT-PCR) PMID:41666193; (TS28, RNA in situ) PMID:9794235; 1 more
- Dnmt3a: (TS28, knock-in reporter) PMID:24194600; (TS20, immunohistochemistry) PMID:15533817; 2 more
- Dnmt3b: (TS28, northern) PMID:12801642; (TS28, northern) PMID:9662389
- Dnmt3l: (TS22, RNA in situ) PMID:14681479; (TS28, RT-PCR) PMID:11306809; 1 more
- Dnttip1: (TS28, knock-in reporter) PMID:24194600
- Dock1: (TS28, northern) PMID:18820033
- Dock5 (dedicator of cytokinesis 5): (TS28, northern) PMID:18820033
- Dock6: (TS15, RNA in situ) PMID:21820096; (TS17, RNA in situ) PMID:26238476; 2 more
- Dok2: (TS28, western) PMID:10428862
- Dok4: (TS15, RNA in situ) PMID:17462595; (TS17, RNA in situ) PMID:17462595
- Dok5 (docking protein 5): (TS28, RT-PCR) PMID:19800350
- Dok7: (TS28, northern) PMID:9032278; (TS28, knock-in reporter) PMID:24194600
- Donson: (TS28, RT-PCR) PMID:12466854; (TS17, RNA in situ) PMID:12466854
- Dop1b: (TS17, RNA in situ) PMID:12466854; (TS28, RT-PCR) PMID:12466854
- Dot1l: (TS15, knock-in reporter) PMID:18787701
- Dpf1: (TS17, RNA in situ) PMID:20059953
- Dpf2 (double PHD fingers 2): (TS22, RNA in situ) PMID:14681479
- Dpf3: (TS20, RT-PCR) PMID:18765789; (TS24, RT-PCR) PMID:18765789; 11 more
- Dph1: (TS28, northern) PMID:11527402; (TS22, RT-PCR) PMID:11527402
- Dpm2: (TS28, knock-in reporter) PMID:24194600
- Dpm3: (TS28, RT-PCR) PMID:17540781
- Dppa1: (TS28, knock-in reporter) PMID:24194600
- Dppa3 (developmental pluripotency-associated 3): (TS28, northern) PMID:11900980
- Dppa5a: (TS28, northern) PMID:12787504
- Dpy19l4: (TS28, northern) PMID:11297529
- Dpysl2: (TS28, RT-PCR) PMID:41666193; (TS23, RT-PCR) PMID:41666193
- Dpysl3: (TS22, RNA in situ) PMID:14681479
- Dpysl4: (TS22, RNA in situ) PMID:14681479
- Drc8: (TS28, knock-in reporter) PMID:24194600
- Drd1: (TS28, RT-PCR); (TS22, RNA in situ) PMID:14681479
- Drd2 (dopamine receptor D2): (TS22, RNA in situ) PMID:14681479; (TS28, RT-PCR)
- Drd3 (dopamine receptor D3): (TS28, RT-PCR)
- Drd4: (TS28, RT-PCR)
- Drd5: (TS28, RT-PCR)
- Drg1: (TS28, western) PMID:1280421; (TS28, northern) PMID:1280421
- Drgx: (TS15, RNA in situ) PMID:20059953; (TS17, RNA in situ) PMID:20059953
- Drosha (drosha, ribonuclease type III): (TS28, RT-PCR) PMID:12191433; (TS28, RT-PCR) PMID:18381897; 1 more
- Dsc2: (TS28, RT-PCR)
- Dscam: (TS22, RNA in situ) PMID:11237714; (TS17, RNA in situ) PMID:12466854
- Dscaml1: (TS28, northern) PMID:12051741
- Dse: (TS28, knock-in reporter) PMID:24194600
- Dsg2: (TS28, RT-PCR) PMID:12787123; (TS28, knock-in reporter) PMID:24194600
- Dsp: (TS18, RNA in situ) PMID:17576135; (TS27, western) PMID:20093627; 2 more
- Dst: (TS28, RT-PCR) PMID:11514586; (TS28, northern) PMID:8954775; 3 more
- Dstn: (TS28, northern) PMID:11809832; (TS28, knock-in reporter) PMID:24194600; 1 more
- Dstyk: (TS28, western) PMID:17123648; (TS28, RNA in situ) PMID:17123648; 1 more
- DT903035: (TS19, RT-PCR) PMID:24375461; (TS22, RT-PCR) PMID:24375461; 1 more
- Dtna: (TS21, immunohistochemistry) PMID:15261837; (TS28, RT-PCR) PMID:19075228; 5 more
